Compound: MRK-560
Species: Homo sapiens
Database: Probes & Drugs

Targets (4):
- APP (amyloid beta precursor protein): biochemical pActivity 9.19; cellular pActivity 9.19
- PSEN1 (presenilin 1): inhibitor; biochemical pActivity 9.19; cellular pActivity 9.3
- SLC18A2 (solute carrier family 18 member A2): biochemical pActivity 6.67
- SLC6A3 (solute carrier family 6 member 3): biochemical pActivity 5.5
